Organism: Bos taurus
Source: Gene Ontology annotations
Aspect: molecular function
Evidence codes: IBA biological aspect of ancestor; IDA direct assay; IEA electronic annotation; IMP mutant phenotype; ISS sequence or structural similarity; NAS non-traceable author statement

Genes annotated directly (20):
- CRIP1 (cysteine rich protein 1): enables, ISS; IBA; IEA
- POLR2I (RNA polymerase II subunit I): enables, IDA PMID:26789250; IEA
- CZIB: enables, IBA; IEA; ISS
- RHO (rhodopsin): enables, IDA PMID:10926528
- CHORDC1 (cysteine and histidine rich domain containing 1): enables, IBA; IEA
- ENPP2 (ectonucleotide pyrophosphatase/phosphodiesterase 2): enables, ISS; IBA; IEA
- PDE6G (phosphodiesterase 6G): enables, IMP PMID:12643535
- POLR2K (RNA polymerase II, I and III subunit K): enables, IDA PMID:26789250; IEA
- MAN2B1 (mannosidase alpha class 2B member 1): enables, IDA PMID:12634058
- ITGB1BP2 (integrin subunit beta 1 binding protein 2): enables, IBA; IEA
- DDAH1 (dimethylarginine dimethylaminohydrolase 1): enables, IDA PMID:12441345
- POLR2L (RNA polymerase II, I and III subunit L): enables, IDA PMID:26789250; IEA; IBA
- TMEM163 (transmembrane protein 163): enables, ISS; IBA
- POLR2C (RNA polymerase II subunit C): enables, IDA PMID:26789250
- SOD1 (superoxide dismutase 1): enables, IDA PMID:12906825; IDA PMID:17381088; ISS
- CDIP1 (cell death inducing p53 target 1): enables, IBA
- POLR2A (RNA polymerase II subunit A): enables, IDA PMID:26789250
- S100B (S100 calcium binding protein B): enables, IDA PMID:11264299; IDA PMID:3722149; IEA
- BKGD (beta-keto-L-gulonate decarboxylase): enables, IBA; IEA
- POLR2B (RNA polymerase II subunit B): enables, IDA PMID:26789250

Genes annotated directly: enables, IEA (604):
A0A3Q1M5G4, A0A3Q1M862, A0A3Q1MMG2, A0AAA9S380, A0AAA9SSU7, A0AAA9SU86, A0AAA9T7D1, A0AAA9TGT8, A0AAA9TJX2, A0AAA9TP25, AARS1, AARS2, ACE, ACER3, ACMSD, ADA2, ADAMTS1, ADAMTS15, ADAMTS2, ADAMTS20, ADAMTS4, ADAMTS5, ADAMTS8, ADAMTS9, ADAT2,
ADH6, AEBP1, AFG3L1, AFG3L2, AGBL1, AGBL2, AGBL3, AGBL5, AGTPBP1, AICDA, AIRE, ANAPC11, ANKIB1, ANPEP, AOPEP, APEX2, APOBEC1, APOBEC3H, APOBEC3Z1, AR, ARIH2, ARK2C, ASTL, ATXN7L3, BBOX1,
BHMT, BHMT2, BLM, BLVRA, BMP1, BRAP, BRCA1, BSPRY, C19H17orf113, CA1, CA10, CA11, CA12, CA13, CA14, CA2, CA3, CA4, CA5A, CA5B, CA6, CA7, CA8, CA9, CALB1,
CD4, CDA, CDADC1, CHURC1, CIZ1, CNBP, COQ4, CPA1, CPA3, CPA4, CPA5, CPA6, CPB1, CPB2, CPD, CPE, CPM, CPN1, CPO, CPSF4, CPXM1, CPXM2, CPZ, CREBBP, CRYZ,
CUL9, CXXC1, CXXC4, DBF4, DBF4B, DCTD, DHH, DHX58, DMD, DNAJC21, DNLZ, DNMT1, DNPEP, DPP3, DRP2, DTNA, DTNB, DTX1, DTX2, DTX4, DUSP12, DYTN, E1BKE6, EARS2, EHMT1,
EHMT2, ENPEP, ENPP5, ENPP7, EP300, EPRS1, ERAP1, ERAP2, ERI2, ESCO1, ESR1, ESR2, ESRRA, ESRRB, ESRRG, F1N7K4, FBXL19, FBXO11, FBXO30, FBXO40, FBXO43, G3MYD1, G3X834, G5E5K7, GALT,
GATA1, GATA2, GATA3, GATA4, GATA5, GATA6, GATAD1, GATAD2B, GCM1, GDA, GTF2H2, HDAC6, HERC2, HHIP, HIF1AN, HIVEP1, HLTF, HNF4A, HNF4G, IFIH1, IGHMBP2, KAT6A, KAT7, KCMF1, KDM1B,
KDM2A, KDM2B, KDM4A, KDM4B, KDM4C, KDM5A, KDM5B, KDM7A, KMT2A, KMT2B, L3MBTL1, L3MBTL2, L3MBTL3, LANCL1, LHX1, LHX3, LHX4, LHX5, LIG3, LIN28A, LIN28B, LITAF, LMCD1, LNPEP, LOC100336539,
LOC100847874, LOC101906182, LOC112441463, LOC112443502, LOC112444922, LOC112448430, LOC132343974, LOC516599, LOC520034, LOC523510, LOC526787, LOC616308, LOC616948, LOC782950, LOC784254, LOC786377, LOC787714, LTN1, LVRN, MAP3K1, MARCHF1, MARCHF10, MARCHF11, MARCHF2, MARCHF3,
MARCHF4, MARCHF5, MARCHF6, MARCHF7, MARCHF8, MARCHF9, MATR3, MBTD1, MDM2, MEFV, MEP1A, MEP1B, MIB1, MIB2, MID1, MID2, MMP1, MMP11, MMP12, MMP14, MMP15, MMP16, MMP17, MMP19, MMP2,
MMP20, MMP23, MMP24, MMP25, MMP27, MMP28, MMP3, MMP7, MMP8, MMP9, MNAT1, MORC1, MORC2, MORC3, MORC4, MPI, MSRB1, MSRB2, MSRB3, MTR, MYT1, MYT1L, NANOS1, NANOS2, NANOS3,
NBR1, NEIL1, NEIL2, NEIL3, NFX1, NFXL1, NOAZFP, NPEPPS, NQO2, NR1D1, NR1D2, NR1H2, NR1H3, NR1H4, NR1I2, NR1I3, NR2C1, NR2C2, NR2E1, NR2E3, NR2F1, NR2F2, NR2F6, NR3C1, NR3C2,
NR4A1, NR4A2, NR4A3, NR5A1, NR5A2, NR6A1, NSD1, NSMCE2, OIP5, OTUD7A, OTUD7B, PDZRN3, PEG10, PEX10, PEX2, PGLYRP1, PGLYRP2, PGLYRP3, PGLYRP4, PGR, PHC1, PHC2, PHC3, PIAS1, PIAS2,
PIAS3, PIAS4, PITRM1, PML, POLE, POLR1A, POLR1H, POLR3K, PPARA, PPARD, PPARG, PRDM9, PRICKLE1, PRICKLE2, PRICKLE3, PRICKLE4, PRIM1, PRKCA, PRKCB, PRKCG, PRKN, PTER, PTGR3, PTPN1, RABGEF1,
RABGGTA, RABIF, RAG1, RAG2, RARA, RARB, RARG, RASGRP1, RBBP6, RBM20, RBM4, RBM4B, RBX1, RC3H1, RCHY1, RIGI, RNF125, RNF139, RNF14, RNF144A, RNF144B, RNF145, RNF146, RNF146A, RNF151,
RNF167, RNF19A, RNF19B, RNF2, RNF207, RNF216, RNF217, RNF24, RNF31, RNF4, RNF7, RNPEP, RNPEPL1, RORA, RORB, RORC, RTN4IP1, RXRA, RXRB, RXRG, S100A13, S100A5, SAP30L, SCAPER, SEC23B,
SETDB1, SETDB2, SETMAR, SF1, SF3A2, SF3A3, SHH, SIAH1, SIAH2, SIRT2, SIRT3, SIRT4, SMAD3, SNCA, SNRPC, SOBP, SORD, SPG7, SQSTM1, SREK1IP1, SRSF7, ST18, SUPT4H1, SUV39H1, SUV39H2,
TAB2, TAB3, TADA2A, TADA2B, TARS1, TCEA1, TCEA2, TCEA3, TET1, TET2, TET3, THRA, THRB, TLL1, TLL2, TNFAIP3, TOP3A, TRAF1, TRAF2, TRAF3, TRAF4, TRAF5, TRAF6, TRAF7, TRHDE,
TRIM10, TRIM11, TRIM13, TRIM14, TRIM15, TRIM16, TRIM17, TRIM2, TRIM21, TRIM23, TRIM24, TRIM26, TRIM27, TRIM28, TRIM29, TRIM3, TRIM31, TRIM32, TRIM33, TRIM34, TRIM35, TRIM36, TRIM37, TRIM38, TRIM39,
TRIM4, TRIM41, TRIM42, TRIM44, TRIM45, TRIM46, TRIM47, TRIM5, TRIM50, TRIM52, TRIM54, TRIM55, TRIM56, TRIM58, TRIM59, TRIM6, TRIM62, TRIM63, TRIM64, TRIM66, TRIM67, TRIM68, TRIM7, TRIM71, TRIM72,
TRIM77, TRIM9, TRIP4, TRPS1, TTF2, TUT4, TUT7, UBR1, UBR2, UBR3, UBR4, UBR5, UBR7, UPF1, USP13, USP20, USP22, USP3, USP39, USP44, USP45, USP49, USP5, UTRN, VAT1,
VAT1L, VDR, WBP4, WT1, YPEL1, YPEL3, YPEL4, ZACN, ZBBX, ZC3HC1, ZCCHC10, ZCCHC12, ZCCHC13, ZCCHC14, ZCCHC17, ZCCHC2, ZCCHC24, ZCCHC3, ZCCHC7, ZCCHC8, ZCCHC9, ZCRB1, ZCWPW1, ZCWPW2, ZFAND1,
ZFAND2A, ZFAND2B, ZFAND3, ZFAND5, ZFAND6, ZFHX2, ZFHX3, ZFHX4, ZFR, ZFR2, ZGRF1, ZMAT1, ZMAT2, ZMAT3, ZMAT4, ZMAT5, ZMIZ1, ZMIZ2, ZMPSTE24, ZMYM1, ZMYM2, ZMYM3, ZMYM5, ZMYM6, ZMYND11,
ZMYND8, ZNF276, ZNF318, ZNF346, ZNF385A, ZNF385B, ZNF385D, ZNF407, ZNF512, ZNF512B, ZNF593, ZNF622, ZNF638, ZNF711, ZNF830, ZNFX1, ZNHIT6, ZPR1, ZRANB3, ZSWIM1, ZSWIM2, ZSWIM3, ZSWIM4, ZSWIM5, ZSWIM6,
ZSWIM8, ZSWIM9, ZZEF1, ZZZ3

Genes annotated directly: enables, IEA; IBA (8):
- ADH1C (alcohol dehydrogenase 1C (class I), gamma polypeptide)
- ADH4 (alcohol dehydrogenase 4 (class II), pi polypeptide)
- ADH5 (alcohol dehydrogenase 5 (class III), chi polypeptide)
- ADH7 (alcohol dehydrogenase 7 (class IV), mu or sigma polypeptide)
- SEC24A (SEC24 homolog A, COPII coat complex component)
- SEC24B (SEC24 homolog B, COPII coat complex component)
- SEC24C (SEC24 homolog C, COPII coat complex component)
- SEC24D (SEC24 homolog D, COPII coat complex component)

Genes annotated directly: enables, IEA; ISS (20):
- ADA (adenosine deaminase)
- ARIH1 (ariadne RBR E3 ubiquitin protein ligase 1)
- CXXC5 (CXXC finger protein 5)
- DNAJC24 (DnaJ heat shock protein family (Hsp40) member C24)
- FNTB (farnesyltransferase, CAAX box, beta)
- IDE (insulin degrading enzyme)
- ITPR3 (inositol 1,4,5-trisphosphate receptor type 3)
- LTA4H (leukotriene A4 hydrolase)
- MMP13 (matrix metallopeptidase 13)
- NAPEPLD (N-acyl phosphatidylethanolamine phospholipase D)
- PARP1 (poly(ADP-ribose) polymerase 1)
- PEX12 (peroxisomal biogenesis factor 12)
- SEC23A (SEC23 homolog A, COPII coat complex component)
- SMPDL3A (sphingomyelin phosphodiesterase acid like 3A)
- TES (testin LIM domain protein)
- TIMP1 (TIMP metallopeptidase inhibitor 1)
- UBA5 (ubiquitin like modifier activating enzyme 5)
- USP16 (ubiquitin specific peptidase 16)
- USP33 (ubiquitin specific peptidase 33)
- ZCCHC4

Genes annotated directly: enables, IEA; ISS; IBA (4):
HRG QPCT QPCTL RPS29

Genes annotated directly: enables, ISS (28):
- ALKBH8 (alkB homolog 8, tRNA methyltransferase)
- ALPI (alkaline phosphatase, intestinal)
- BIRC5 (baculoviral IAP repeat containing 5)
- CYLD (CYLD lysine 63 deubiquitinase)
- DPEP1 (dipeptidase 1)
- EGR1 (early growth response 1)
- ENPP3 (ectonucleotide pyrophosphatase/phosphodiesterase 3)
- GTF2B (general transcription factor IIB)
- LACTB2 (lactamase beta 2)
- MT1A (metallothionein-1A)
- MT2A (metallothionein 2A)
- MTNR1A (melatonin receptor 1A)
- NUDT12 (nudix hydrolase 12)
- P55942
- P55943
- PAM (peptidylglycine alpha-amidating monooxygenase)
- PGGT1B (protein geranylgeranyltransferase type I subunit beta)
- PLA2G15 (phospholipase A2 group XV)
- PRIMPOL (primase and DNA directed polymerase)
- RABGGTB (Rab geranylgeranyltransferase subunit beta)
- RGN (regucalcin)
- RNF8 (ring finger protein 8)
- SAMHD1 (SAM and HD domain containing deoxynucleoside triphosphate triphosphohydrolase 1)
- THAP1 (THAP domain containing 1)
- TIMP3 (TIMP metallopeptidase inhibitor 3)
- TK1 (thymidine kinase 1)
- UHRF1 (ubiquitin like with PHD and ring finger domains 1)
- ZDHHC20

Genes annotated directly: enables, ISS; IEA (12):
- ALAD (aminolevulinate dehydratase)
- APIP (APAF1 interacting protein)
- BMI1 (BMI1 proto-oncogene, polycomb ring finger)
- CDO1 (cysteine dioxygenase type 1)
- D2HGDH (D-2-hydroxyglutarate dehydrogenase)
- GLRA1 (glycine receptor alpha 1)
- MME (membrane metalloendopeptidase)
- MT3 (metallothionein 3)
- NUDT3 (nudix hydrolase 3)
- SIRT5 (sirtuin 5)
- SMPD1 (sphingomyelin phosphodiesterase 1)
- THAP11 (THAP domain containing 11)

Shown not to apply (1):
- PTGR2 (prostaglandin reductase 2): enables, ISS

Complexes and other annotated entities (2):
- Collagen type IX trimer: enables, NAS PMID:27897211
- Protein geranylgeranyl transferase type I complex: enables, IDA PMID:7651144

GO term: zinc ion binding
Binding to a zinc ion (Zn).
Identifier: GO:0008270
Synonyms: zinc binding; Zn binding
Parent terms: is a transition metal ion binding
